# glp1

Organism: Homo sapiens
Source: Harmonizome dataset GeneRIF Biological Term Annotations
Set type: biological term
Association: gene-biological term associations from literature-supported statements describing functions of genes
Measurement: association by literature curation

Genes (37):
ABCC8 ACTA1 AKT1 BDNF CCK CDC42 CHRM1 CHRM2 CREB1 DPP4 EHMT2 GCG GHRL GIP GIPR GLP1R GNAT3 GPRC6A HBA1 INS MAPK1 MAPK3 NAMPT NTS OLR1
PAK1 PPY PYY RAPGEF4 SCT SERPINE1 TAS1R3 TCF7L2 TNF VCAM1 VEGFA ZGLP1
